# myopathy (part 2 of 2)

Organism: Homo sapiens
Source: Harmonizome dataset DISEASES Text-mining Gene-Disease Association Evidence Scores
Set type: disease
Association: gene-disease associations from automated text-mining of biomedical literature
Measurement: association by text-mining

A muscular disease in which the muscle fibers do not function resulting in muscular weakness. (Experimental Factor Ontology, EFO_0004145)

Genes, continued:
FBL, ISL1, INTS11, GPAA1, GLG1, FBXO42, NDUFS1, TUT4, NDUFV1, TPRG1L, SPTAN1, FBLIM1, CAV2, TMOD1, PIK3CG, CLSPN, DNA2, SLC6A6, SNX25, TXNL1, TBX21, GABRA3, PTCRA, MEA1, CYP2F1,
HSPA1A, CXCL16, BRAP, MAPK3, FGA, BAD, DCPS, ZNF627, SLC25A3, CNR1, TAS2R50, LIPG, ROCK1, LGALS9, DUX4L4, F13A1, CLEC2B, FHOD1, NOTO, DMAP1, CADM1, COL1A1, RGMA, SERPINA6, ARRB1,
KCNN4, THBS2, ZSCAN4, PRDX3, TFB1M, RAMP2, SCD, SPG7, P2RY12, HAND2, CLEC3A, ATXN7, LST1, TGM4, COG1, FSTL1, HDAC11, HSPH1, PTGER3, IDH2, IGLV3-9, IRF3, ZNF3, CX3CL1, CKLF,
ATP1A1, ZFTRAF1, GNLY, BMS1, FBXO2, AARS2, CLEC2A, ALOX5, ADAMTS13, GHSR, DARS1, CCS, AGER, NAA50, CTH, PDCD1, BDKRB2, ADD1, SLC2A12, ABO, BEAN1, FGF9, CD151, YTHDC1, CLEC10A,
KHK, CUL3, EPHA4, FSCN1, NUTM1, MAP3K5, ERCC8, IL33, FABP2, LGALS3, CLCNKA, ZNF711, LNPEP, VPREB1, CTCF, PDGFB, MAB21L1, OSM, DPP6, ARHGEF4, ISM1, UNC45B, CASP9, SRSF3, CDKN2B,
ACVR1C, MTHFD1L, USP6, EYA4, HPSE2, TNFSF4, IMPDH1, CKAP5, CHM, FGG, KCNK2, SPINK5, IRX4, EGLN3, CA2, FOXG1, OR13G1, IL12B, TH, CTSK, LIG3, CDK11A, MIB2, LMOD2, VEGFB,
GET4, KNTC1, PAEP, IFNA5, CPN1, HAND1, NHLRC1, SNORA29, NAMPT, CLCNKB, APEX2, FGD5, PRKD1, PAFAH1B1, IDS, ARG1, S100A1, ITGA4, ZBTB48, FDPS, GTF2F1, VDAC2, FLNB, BACE2, ENPP1,
COQ6, DNASE1, COL18A1, PPP1R12A, MMP7, DSTN, KIF2C, RAMP3, MAEA, RP9, PPFIA3, FTMT, TIPIN, EPHX2, MAP2K1, SRSF7, HOPX, ADRB3, FADS2, ACSL1, RICTOR, NUP153, AHR, EPB41L1, LRP8,
CILP2, MYO18A, SERPINA5, CYP2J2, SKIC8, ANGPT2, BSG, WDR12, MYH15, RHOU, UCN2, F13B, PCP2, EIF2AK3, ACAP3, GLS2, ADIPOR1, ASB9, ABCG5, POLI, NFAT5, PSTPIP1, FADS1, S1PR2, SLC22A3,
TCF21, OCM, TLL1, SFTPD, PTP4A1, RSPH4A, TES, SRI, FLT3LG, VASN, PFKL, JKAMP, TSC22D3, SLC16A1, STAC, C1QTNF5, IL17D, TLR7, PTGDR, HEPACAM, MIA3, SUCLG1, PI3, CYP7A1, TFG,
DDX17, NR1I2, SORBS2, ABCB1, CALCRL, ETV6, PLP1, CAMK2G, SPTA1, PPARD, HYLS1, S100B, LPGAT1, KLKB1, GCLM, BDKRB1, PZP, MAPK8, SLC6A2, CA8, SERPIND1, MGAT1, ANG, ANGPTL2, TRIB1,
PDYN, DNAJA3, HGF, MMP12, PPP2R5A, COL4A6, CD2AP, SYTL2, LRSAM1, KCNAB2, FMN1, LCLAT1, PRC1, COQ8B, CXCR4, ROM1, HEY1, ZMPSTE24, RRM1, TNFRSF4, LMOD1, KMT5B, VAMP8, DNAJA1, MTO1,
RAMP1, HOXB1, MSH6, SOCS3, CX3CR1, CYCS, NDUFB6, SLC9A6, COX6A1, RBMXL2, GLP1R, IARS2, KRT34, EPOR, WAPL, RAD23B, RHCG, LPAL2, ACTN4, TCN2, IVD, RECQL5, MLYCD, NAP1L2, CD27,
RALGDS, FGF4, THAP5, MAPK1IP1L, SERPINA4, NPR3, ZNF436, KRT3, TMEM26, EDC3, GCLC, MAVS, GPR4, FOXD4, MIR21, ALPK3, SRMS, ZNF80, NSD2, SP100, C1D, FES, PPP3R1, NDP, BCLAF1,
SOCS1, MYL6B, COX7A2, EDN2, FMN2, PRKCA, SH3BP5, PML, MET, IGFBP1, ASS1, ERBIN, HES2, OR4F29, ABCC8, RXRA, ADORA3, SRA1, KLK3, MRPS22, NR1H4, MTARC1, HK2, PGM1, CCNE2,
MYO6, PROKR1, TNNC1, MON2, NME1-NME2, NMS, OR10A4, IMPDH2, DCTN3, PDXP, CSF3, ENTPD1, ADGRG1, SEPHS1, TOMM34, TACC2, GSTM2, C1QTNF12, MFAP5, TMEM185A, ADAMTS7, WRAP73, TBCE, PDE4DIP, AQP9,
P2RY1, HCCS, ZBTB14, SERPING1, TBPL1, TBK1, CIITA, RBP4, NDUFS3, GH1, ACTR2, HSCB, CDIPT, ADRA1A, MAP2K2, CNR2, SUMF2, PBX4, SARNP, DNAJB2, ARF1, ADAM19, USO1, SPEG, CYP2A6,
PUS3, ARHGEF16, IBSP, PDCD5, CCNA2, CDC27, SEPTIN1, FOLR1, IGLL5, LIMS1, TK1, KRT1, FAM167A, SMARCD2, CDKN2A, PCSK7, NANP, EOMES, FCGRT, HES4, HERC5, AKR1B1, ERH, H2AC20, PLA2G12A,
TMOD2, CLN5, AIPL1, CDK4, TIMM17A, EXOSC4, KAT8, SP1, MYT1L, KCND3, SORBS1, CCR7, PIGY, ACAN, ADIPOR2, DKKL1, EPB41, CRABP2, CHSY1, CAMK2D, SKIC2, TRIM25, RHOJ, ABHD14A, MBL2,
CCND3, EGR1, RER1, APCS, BTNL9, ALG12, APOC4, RPS14, BBC3, TOP3A, STX11, CAPN10, SDC4, CCL16, CDK20, SEPTIN12, CSRP2, TNFRSF14, HTR3B, BACE1, ELP2, MACO1, NME2, SREBF2, PSMC6,
PPFIA1, MTR, FXYD1, MYL9, PLOD2, XYLT1, MCF2, ADORA2B, NDFIP1, MLLT3, BRINP3, CFAP74, MIR223, PRNP, YWHAH, RRAGB, IMMT, HECA, ZNF91, FBP1, PRG4, SNED1, SLC9A1, COX7A1, SLC6A15,
ALX4, ROCK2, S1PR3, SLC25A17, GSTT4, GSTT1, TREX1, SFSWAP, TGM2, HRG, CACNA1F, SERPINB6, DDAH2, DNASE2B, NR2E3, CHD1, OR10R2, LILRB1, MYBPHL, MAPKAPK2, TOR2A, CFD, PPAN, IPO13, MRAP,
CAPN9, ABCG8, IL6ST, PRAMEF20, DGKZ, SRSF5, FLOT1, TPP1, TSPAN1, IL31RA, ULK1, PATE1, FZR1, PTH1R, COX17, CAND1, THPO, MED28, IDH1, CYP4F2, PPIA, NANOG, PLAC8, GALNT9, MINDY3,
KCNJ1, RMI2, LAMB4, HDLBP, DBT, PDE4B, H1-1, CPLX4, SCNN1D, SLC17A5, MAOA, PSD, MIR181C, XRCC6, FTO, SEMA6C, DYM, ALOX15, NAT10, PART1, BCKDHA, OR10K1, HMX2, SOAT2, CCL20,
PTN, AKT2, ORM2, GSTM1, XPO5, DBH, EED, MEN1, BMP2, PPP1R1A, AKR1C1, LXN, SH2B3, NRIP1, HSPA14, JPH3, WASF3, CHMP2B, TAAR1, ATP10D, TAGLN, FECH, ATG14, TRAPPC9, VAPA,
RIGI, GPT, MORF4, DDX6, FKBP1B, MIR107, RHOA, ANKS1A, DYNLT3, NPC1L1, KCNH1, ITGAX, PDE4D, CLCN6, PSIP1, RPS15A, NDUFAB1, NLE1, CLK1, TAB1, TJP1, MTMR11, NPL, CROCC, TMPRSS13,
VBP1, ITGAL, MAF, FOXJ2, IRX2-DT, RPIA, BLTP1, MAP6, TRIP6, SLC32A1, TDRD10, SRPX, DDAH1, OXT, PYY, CCDC27, IRX5, NALF2, TXNRD2, NPHS2, CHGA, PDLIM7, MOGAT1, ZSCAN1, LRPPRC,
RBMS1, PPARGC1B, CTSG, XRCC4, AKR1B10, BMP2K, CHN1, ASPH, NELFCD, PREP, UBE2G1, RANBP17, MAP9, ENDOG, MYLK3, STXBP5, CMC4, TNFRSF25, IFNG, TGFB3, AK7, LTA4H, PINK1, GANC, FOXD3,
BCL2L11, HCRTR1, PHC1, IGLV1-50, FGF23, KCNIP4, EXTL3, PXDN, ACVR1, AATF, EDN3, AKR1C2, CXCR2, TXNIP, CTNNA1, PIK3CB, ELL, MYH14, RNMT, ERN1, SDS, DRC11, C12orf43, RRP12, SENP2,
WIPI1, FAM174A, MAK16, DYNLL1, LAG3, HTR4, MAGEA4, PRB2, NDUFB9, MIR32, PSMG3, H2AC11, MYO1C, IFNA2, NSUN2, CLPS, PSG9, EPHA6, OR5K2, APOM, CD1B, PIK3C2B, ACOT13, DNAJC16, BCL3,
HES5, SPRY1, THRB, MCM4, SDHA, CCL7, MRGPRE, SLC12A3, GPR135, TSPAN7, TUBGCP4, ZFHX3, UNC5D, FOXC2, TLN2, NVL, RCE1, BLVRA, SCN3B, CEACAM6, ABCG1, MAMLD1, S100P, RPS17, TBCD,
TBX15, PEG3, NCAPD3, ESRRG, NDC1, RPS4Y1, XDH, CLIC2, F8A1, F8A2, NLRP3, MZF1, SLC71A1, CD2BP2, SLC2A1, SDC1, CEP104, C1QTNF9, ATG5, MIR210, AKAP9, ADAM17, CALB1, HOMER2, CILK1,
MARCHF11, ANXA1, MRPL51, DIO3, SPEN, FGF16, SDHAF1, CPLX1, HPGDS, ALG6, CABIN1, HELT, ATP5PF, NFIC, ELOVL4, UAP1, CHIA, ING2, ITGB2, RBMY1A1, ZFYVE9, IPO5, RELA, ALDH4A1, RCAN1,
SLC27A1, RAE1, NPTXR, LRPAP1, PAK4, HNF1A, STRN, RTN4, LPCAT3, ARL15, COL3A1, CHURC1, IL18BP, PLA2G5, AGTR2, RPS6KA1, CYSLTR2, GLRX, DNASE1L3, H2AC18, H2AC19, NOX1, ABCG2, ABRAXAS2, CLCN2,
BAZ2B, ST6GALNAC4, SLC35E2B, FUT4, EXT1, PGRMC1, AFG2A, ARHGEF1, SHOX, CFP, CBLIF, CES1, DPF2, DLX3, EP300, ATP1A3, DNM1L, FADS3, ADM2, CLU, AKR7A3, MDM2, RERE, COCH, NACAD,
TRIM37, BNIP2, MSX2, DDX3Y, SELENBP1, OPRK1, TFE3, ARRB2, ATF6, CCT3, NECTIN1, DCX, TYW3, MARS1, HSPA9, COX6A2, PATJ, CCL17, ATP2B3, IL21, BMP1, RRS1, RIPK1, MASP2, MAS1,
TRPC4, NCOA6, SPRED1, APOBR, TIMELESS, CFH, OLFML3, STMN2, KIR3DL1, ADAM2, MANF, JAG1, GORASP2, HLA-DRA, MCOLN1, MC4R, P2RX4, CDH4, SLC36A3, NTF4, ING3, DVL1, IGLV9-49, NFE2L2, BCAP31,
SP7, GGT2P, NOXA1, RANGRF, HNRNPUL1, F2RL3, PDCD4, CDA, KCNK1, SIX6, PSME3, MAGEA1, CTNNAL1, MYO1E, SERP1, SAMD4B, MYL6, UBA52, MIA, RRAS, F2RL1, CD93, WNT2, FABP4, ATP1A1-AS1,
RANBP3, PITX2, PSME4, BSND, CLEC16A, TIMM13, FOXRED1, NOVA2, LUM, DAB2IP, UCHL3, ADRA2B, MMUT, WNT9B, MYO15A, ATP2B1, SEZ6L, OGT, CAVIN2, MYB, PCMT1, OXTR, DDX1, ERBB2, NFKB1,
PDZK1, SLC7A11, EPHA2, ZDHHC23, HDAC2, GPR148, RAB10, EPS8, CLEC3B, SPAG9, PHF12, PCYT1A, CTNNBIP1, ARPP21, MIR186, KLRC3, SLC9A7, FCGR2A, DR1, NUCLEOLIN, HSF1, TFRC, CELA2A, RASGRP1, TBX1,
AK6, CCDC85B, NR1H3, FBRS, EEF2K, INSIG2, MIR191, KIR2DL3, PLGLB1, ADIPOQ, PEAR1, CD226, LARP6, INIP, ECHDC3, PTAFR, DNAJC5B, MKI67, ELSPBP1, AP1G2, SREBF1, STING1, NADK, IKBKB, PRP4K,
KIF9, CERS5, AFDN, SLC6A1, SERPINB1, LAP3, SEMA4A, GNA15, PDE4A, ZNF202, CREG1, UBE2Z, UFM1, FSTL4, TLK1, MIR27B, ENPEP, MMACHC, MAD2L1P1, DYNC1LI1, NOL9, NTS, DIABLO, NDUFB5, HLTF,
FXR1, IRAK1, AASS, CCNT1, GDA, TMPRSS15, FGFR1, WDFY1, RENBP, INPP5A, UBE2C, KITLG, SOX9, DNMT3B, CD8A, DNAJC5, CIB2, NUDT9, BICD1, LSR, VPS13D, MAD2L1, PRELP, GLDN, CRIPT,
OPCML, FSD1, ALDH1A1, ST6GALNAC1, PTS, DCP2, SF1, MMP17, EXOSC8, TXNDC9, H4C3, H4C2, H4C1, H4C6, H4C5, H4C4, H4C12, H4C11, H4C9, H4C8, H4C15, COL10A1, H4C14, JMY, H4C13,
H4C16, AKR1D1, ZNF512B, ABCB6, MIR15B, F11, MIR25, RAG2, RPS6KB2, RCN1, NR2C2, NTM, RPS20, CACNB3, LY6E, IRF9, MYBBP1A, MEPE, PIWIL1, RUNX1, ETV5, EP400, VPS54, CFAP410, GTF3C1,
MSH5, MIR221, PRMT2, HIBADH, BDP1, FSCN3, PHF1, DNM1, GPX7, UBB, PAG1, C11orf40, NRCAM, HMOX2, TFAP2A, LSM2, EDEM1, REV1, NID2, EIF5, GPR17, RPSA, RTN1, AIF1, COX8A,
DNAJB9, GREM2, MIR22, CAPN5, SMURF1, RRAS2, FSCN2, TAP1, TCF12, TPH1, DAB2, RAG1, TSN, WRAP53, ANK3, PVR, IRF2, MIR100, HMGCL, VPS26A, ADD3, RAB2A, INCA1, MATK, NRXN3,
PLAUR, AP1M2, SLC6A3, IFNGR2, NXF5, TARP, DUOX1, TNFRSF8, CDKN1B, TRIM11, CENPS, RELN, KAZN, GRIN2D, HCK, COX11, EPM2A, PNOC, CD99, ITGA8, PARN, CCNA1, TGM1, ZC3H14, RAB6A,
DAPK1, MAP4K3, COL4A5, DUOX2, TYK2, TKT, PCNT, TPI1, IRF1, CPSF1, SDC2, AP2M1, ZBTB25, ANKH, KIF5B, PLIN4, TDP2, GRB10, PIAS4, DUSP1, TIAL1, TRIM28, CSNK1G2, KRIT1, NEFM,
PTPRC, TMOD3, DDX24, C3orf18, WDHD1, MAPK8IP1, PSEN1, FOXK1, ETV1, BIRC2, ATP6V0A2, TOLLIP, AMT, LEF1, IFI30, KRTAP11-1, GDF11, TP53BP2, BTLA, FA2H, RUNX2, TP63, STN1, YAP1, GM2A,
SIGIRR, CCL11, SNAP25, NRXN2, HMGB3, CYREN, FCER1A, ALK, HTRA1, NPHS1, RPGR, RHCE, CDK9, ESCO2, SDC3, ADAM8, BCAT2, KLK11, POLDIP3, ZC3H12A, NGDN, KCNRG, SLC25A30, RNF31, ANGPTL4,
RAB40AL, TNFRSF21, IL32, GBP1, SPAST, UBE2D1, TOMM40, SLC25A31, STRADA, RNF11, SRRM1, RPA2, CSTB, MAP2K7, PCYT2, CD2, NRF1, PSME1, CXCL3, CENPC, WT1, CD180, ERBB3, PTPN1, PIP5K1B,
VPS72, IDH3G, TNS1, TGFBR1, MLN, DRD4, SLC7A4, NFKBIE, PFDN4, IGLV5-52, THOP1, ADAMTS4, S100A12, IFIT1, FH, GCOM1, NNMT, VPS11, NASP, SLC3A2, METAP2, HPCA, FBXL15, STS, IDH3A,
CLN3, CTBP1, MUC4, ZNF148, FBXO17, HACL2, TBC1D24, USP2, MICU1, VPS4B, SYVN1, KMO, HSF4, PPP1R10, FRZB, PTPN7, POLB, TPD52L3, DNM3, SNRPN, ALG11, AADACL3, SLC16A4, TXNRD3, EEF1D,
KRT15, A1CF, WRN, EYA1, CACNA1C, SIX2, IGHV1-2, RAN, TPO, IL22RA2, POMP, PSEN2, ACIN1, IFNL2, EWSR1, RB1, CCL23, PRKG1, SERPINH1, CYP1A1, IDH3B, SELENOT, HRH1, HNRNPM, YWHAQ,
ATP2B4, CLCN5, HSPA5, ITGB1, NFIL3, NLGN2, SLC16A3, CDK2, MEFV, CD274, ALDOC, RPE65, ELP3, TCERG1, SIVA1, MUC5B, SCN9A, ASRGL1, ARSI, CORT, PACSIN2, GATA3, CLMP, STAT2, ZBTB17,
NTRK1, SBDS, PRODH, PRSS12, ALS2, KLF11, HCN1, ADCY6, BIRC3, TNKS2, KRT18, GJB6, CD244, NXF2B, SLC38A5, SLC17A8, NXF2, PDSS1, CLC, AOC2, SUMO3, DOCK3, SPECC1, ARR3, FGFR4,
NPAS4, ADAM9, CEPT1, PRKDC, KCNJ4, FOXI1, DAD1, LSP1, EIF4B, TP53INP1, SCN2B, ASXL2, FOXO6, CSNK2B, CLCA4, FBXO11, CRYZ, ETV4, CISH, AJAP1, GFER, AK2, GDI2, USP18, P2RX7,
CCNF, SP8, RPTOR, DMRT2, MCAT, RLN2, ESRRA, CD207, SUMO2, CDX2, NXF1, PLXNB1, DUSP6, GLRA2, IGFBP2, ATP6AP1, WFS1, TGS1, RNF25, RAPGEF3, LGALS7, HTR2B, PSMA2, CCNE1, CDKN1A,
ISG20, KRT9, SCG2, KLRB1, XYLT2, ANGPTL3, MDM4, CFTR, PROP1, PIAS3, CLOCK, FPR1, ACSL4, RNF112, CCNI, CHPT1, IL17RA, PGC, DHX15, ANXA2, AKR1C3, DNASE2, ECI1, ACSL3, SLURP1,
KALRN, NDN, CYP1B1, ARHGEF12, CAND2, KHDRBS1, HMMR, LORICRIN, PEMT, MON1A, ICAM2, IGLV3-10, AQP3, EIF4A2, SERPINA7, IL27, KCNJ5, SCN10A, DSG3, SIAH1, RUVBL1, TRPM3, GYPC, MACF1, VIL1,
GNRHR, WAS, IL22, PNP, FARP1, IGF2R, UNC13A, ADAM23, STC1, HEXB, TALDO1, WIPF2, ACSS2, NEUROG2, CLCA2, LRRK2, EXOC2, MSRB1, DUSP10, NBL1, AKTIP, TNFSF10, RASSF1, IFNGR1, ACAA1,
AKAP5, SLC25A5, KLRD1, SEM1, RASA1, TMBIM1, RACK1, CASP6, AMBP, BORA, ITGA6, HBEGF, USP9Y, ESRP1, GRIA4, TLN1, BET1, LAMB1, GAS6, HAMP, GNA11, MID2, REL, WDR5, C1R,
POSTN, GINS2, ZNF208, APLP1, C1S, CARTPT, DLEC1, ODC1, KCNMB1, OPTN, AKAP10, PTHLH, ADAM10, AZGP1, FOXL2, IGF1R, USP5, BIN3, CYP27B1, MDK, CHRFAM7A, TGFB2, CYFIP2, HDAC3, AARD,
GAL, WNT7A, ALDH3A2, CD22, PDLIM5, KL, PARP15, FLI1, ARHGAP30, CALCR, CNOT1, DDX3X, ALDOB, SMC1A, PDHA1, NOS1, ADM5, MAP4K5, CTNNA3, FXYD5, VAV1, TDP1, MLANA
